# G-protein beta/gamma-subunit complex binding

Organism: Arabidopsis thaliana
Source: Gene Ontology annotations
Aspect: molecular function
Evidence codes: IEA electronic annotation

Binding to a complex of G-protein beta/gamma subunits.

Genes annotated directly: enables, IEA (4):
GP ALPHA 1, XLG1, XLG2, XLG3

Identifier: GO:0031683
Parent terms: is a protein-containing complex binding
